# geranylgeranyl diphosphate synthase activity

Organism: Danio rerio
Source: Gene Ontology annotations
Aspect: molecular function
Evidence codes: IBA biological aspect of ancestor; IEA electronic annotation

Catalysis of the reaction: (2E,6E)-farnesyl diphosphate + isopentenyl diphosphate = (2E,6E,10E)-geranylgeranyl diphosphate + diphosphate.

Genes annotated directly (1):
- ggps1 (geranylgeranyl diphosphate synthase 1): enables, IEA; IBA

Identifier: GO:0004311
Synonyms: farnesyltranstransferase activity; geranylgeranyl pyrophosphate synthase activity; geranylgeranyl pyrophosphate synthetase activity; geranylgeranyl-diphosphate synthase activity; geranylgeranyl-PP synthetase activity
Parent terms: is a prenyl diphosphate synthase activity
